Gene list: STRAP
Species: Homo sapiens
Database: Harmonizome dataset Pathway Commons Protein-Protein Interactions
Description: serine/threonine kinase receptor associated protein.  (NCBI Entrez Gene Database, 11171)
Link: http://www.ncbi.nlm.nih.gov/gene/11171
Set type: interacting protein
Association: protein-protein associations from low-throughput or high-throughput protein-protein interaction data
Measurement: association by data aggregation

Genes (1378):
DSG1 RPL13 ADD1 RPL7 TFG YBX3 CELF1 EIF3E PSMB3 PNO1 CSTF3 MRPL40 RBM3 YWHAQ TRA2B RAE1 CAT NQO2 HADHA SNRNP70 PPP1CA SNRPF PSMC6 BCAP31 NDUFS1
PIGK CDK2AP1 PSMC2 LRPPRC CSTF2 CAD PSMC5 HNRNPM CSNK1A1L ELAVL1 MTHFD1 DDX42 EIF2S1 GH1 TFAM AGBL1 RPS9 SNAP29 NELFA SMU1 CALCOCO2 STK10 IPO5 UNC80 CORO1C
HSP90AB1 PARN SEC31B PKP1 FBXO6 NOS2 ATG16L1 HADHB FIP1L1 GLRX3 S100A10 HARS2 EP300 LRRC15 NIPSNAP2 CACYBP PATZ1 SHMT2 TIMM17B SEC31A RPL18 CMYA5 NOP56 RPS14 VCL
RACK1 PRPF31 GABARAP THOC2 RPL17 TFRC RARS2 KRT2 KRT1 MOGS ERH SREK1 ATP5F1C KRT6B TRIM28 PUM1 MRPS23 CDK1 RANGAP1 RFC2 PUF60 RPS24 DIMT1 TRAF6 SRSF7
PATL1 SURF4 MED1 CCT6A SRSF11 ATP5PD RPL32 PKP3 PPIL4 MPHOSPH10 TUBB KIFC1 PRKAG2 LIN7C ZFP91 DIS3L2 PLEC TANK LRRC47 IMPDH2 GPI DSG4 TP53BP1 GEMIN2 FUBP3
CNBP EML4 SRSF2 TGFBR2 ADD3 EIF4A3 PUS7 STK3 UBAP2L ARAP1 RPS2 RBM19 CSE1L NEDD8 DECR2 MRPS27 SRSF10 RPL21 SRP14 SPTBN1 TRIM21 RPS11 H1-2 SMURF2 PRKCA
RAC1 ZYX SLX4 HSCB CNP TAB1 SRPRB ATP2A2 TRMT2A AIMP2 MCCC2 RPL26L1 PURA TUFM GVINP1 EIF4G1 POLR2E DDX39A KRT35 EHHADH MARK2 HSPA7 C1QBP RUVBL1 EIF3I
MTFMT FMR1 TSR1 CAPRIN1 PDIA6 ANXA5 H4C6 MAP3K7 RPN1 POP5 SNRPE BUD23 SND1 HEXIM1 STON2 MACF1 MYBBP1A RBM10 HNRNPAB CDC5L XRCC6 S100A8 NUDT1 KRT13 DDOST
KRT33B PTK2B CCT2 PHF5A RAN MRPS2 EEF1A2 HNRNPA1 EMD USP7 MRPL9 RBM15 ALB PTCD1 PPP1R10 RARS1 RPS25 POLR1C RPL35 GRB7 SNRPG STK4 EEF1G DYNLL1 GEMIN4
EIF4G3 ZCCHC3 POLR2C LYAR CSNK2B RPS15 CUL1 LUC7L3 CCDC86 TARS1 CDC42 DYNC1H1 RBM27 ERCC4 ACOX1 UBD THRAP3 ZC3HAV1 AXIN1 SEPTIN9 NDUFS3 ALDH3A2 LAD1 HBG1 KRT71
YTHDF2 GAR1 RXRB PDXK ANKRD30B PRKAG1 COPB1 KRT77 NAT10 PSMB2 MRPL48 SNRPD3 FKBP10 RPS8 HNRNPA3 UQCRC2 PRKDC MSN CCT4 NUMA1 DHX38 POLRMT SLC3A2 PRRC2A MRPS7
RRP12 ATAD3A CAVIN1 EXOSC4 RPL13A SF3B5 CSTF1 DCXR CAVIN3 DKC1 GNL3 KRT31 IK FASTKD2 PSMD2 NSRP1 RPS6KA3 SLC2A1 UTP3 ANKFY1 MRPS12 PAFAH1B3 LARP1 GPRC5A RFC5
YAE1 TFPI CCDC124 YWHAE TMEM160 NOP16 RPS19 POLD1 SRSF3 MRPS11 KRT24 RPL35A HNRNPL ACTA2 RPLP2 DHX36 ATXN2L PSMC1 SYMPK XAB2 PAXIP1 NOB1 GYS1 PFN2 SNRPB
ANXA1 PUS7L MGME1 TGM1 LANCL1 TKT MRPS31 NACA4P SYK TNRC6B TIAL1 XIAP AIFM1 CPSF6 CDKN2AIP RRP1 TRIM29 PAIP2 TALDO1 VSIG8 ASCC3 CUL3 SYNE1 EZR PRKACA
NUP210 PRPF19 MRPL12 PTPN11 RPS6KA6 POLR3D HMGB1 SF3B2 DDX20 PSMA3 RNPS1 SYNCRIP PRKCD FBXO22 ACO2 KRT84 ABCF1 CPT1A ACTB PAICS TARS2 ANK2 RBM26 RBBP4 DNAJC9
PRDX4 CHTOP POLR3E CAPZB RAVER1 EPPK1 RPL5 SNRPD1 FLG2 NAPA NUDT21 TFB2M AIMP1 NOC3L NBR1 PRPF38B NAA15 HSPA8 RBM4B ISY1 RPS17 PBLD CANX TIA1 CDK3
KRT15 FUBP1 CHD3 SSB SCRIB MAX FCF1 PRKAA1 XRCC5 EIF3C ASAH1 NOP14 SEPTIN7 MYL6 GCN1 RPS5 CCT8 WBP2 GRWD1 MCM5 PRDX1 GAPDH RPS16 NOP2 CAMSAP3
DYNC1LI2 RCC1 NPLOC4 CHMP2A HUWE1 TBL2 FLII SAFB2 KRT18 IDS EIF2S2 DDX21 RANBP2 DPY30 ARF1 HRNR NUSAP1 SRRT RO60 EIF3K CAMK2G CPSF7 VAPA METTL1 KRT6C
CRYBG1 EIF3H TAB2 EBNA1BP2 FGFBP1 LSG1 RPS21 GTPBP1 SLX1B DDR1 RTCB MDN1 HDAC5 IKBKE ACTN4 CKB LIMA1 RFC4 SMARCAL1 P4HB MCM3 IGF2BP1 TSLIG2 KRT75 SF3B3
DDX56 MCM4 EIF3D CIRBP UTP14A HNRNPH1 ARHGEF2 TUBB4B SF3A2 MVP EIF3M KPNB1 EIF4H HMGB2 COPE PEG3 DIS3 GPC6 PSMD11 AZGP1 PSMD12 NAP1L1 HUS1 MARK4 GTF2I
SMARCC1 RPL28 BMP2K NUDT16 POLG HSP90B1 PRPF6 YBX1 THBS1 TMC1 EMG1 CTNNB1 PLOD3 U2AF1 RPS6KA1 DDX17 SMAD6 DUS3L RNMT AAK1 RPL15 SPRTN LSM7 HKDC1 LUC7L
PDF PRKAB2 HSPA5 MRPL43 PPIG YARS2 DHX30 TECR DRG1 PIP4K2A HSD17B4 RFC1 PKM H1-4 DHX15 ACLY MYL4 SF3B4 CRYZ TOX4 UBE2N CKAP5 CAMK2D TUBA1C PPP1R12A
RPL22 MRPL16 KRT85 RPL36 GUF1 MYH10 DNAJC13 TMED2 MAPRE1 DSP TRMT61B AUH DDX6 GEMIN7 YTHDF1 RBMXL2 RNASEH1 RPL24 BCL2L2-PABPN1 EEF1D AKAP8 RPS4X DLAT HSPA1L HNRNPH3
SNRPB2 BIRC2 BYSL SNRPA AHSA1 SSR4 ITGB1 RAB11FIP5 ZC3H4 FAU SQSTM1 KHSRP HNRNPU PSMD4 AGL EXOSC3 HNRNPR PSMB6 DAZAP1 ABT1 EPB41L2 EIF3F PRKAA2 RCN1 RPP38
CPSF2 GEMIN8 ATP6V1G2 ASF1B CCDC59 LARP1B SF3A1 SGTA PNKP ANXA2 RRS1 NELFCD HSP90AA1 RPL27 PRDX3 SRSF5 PSMA1 VASP LSM4 NIPSNAP1 DNAJC10 POLR2I ECPAS POP4 ZNF787
GTPBP10 VIM SSRP1 RPS4Y1 RAP2B NARS1 RPL36A ME2 H1-1 PRPF4 KEAP1 CTNND1 S100A9 AURKB RNH1 DGAT2L7P ZC3H14 STAU1 SNRNP200 NPM1 HNRNPLL PNN SERPINB3 MLEC MPO
SLTM FYTTD1 UFL1 C18orf32 ENO1 TRIM45 EPB41L1 HNRNPK HSPA9 MAP1S API5 PPP2R1A KRT6A H2AC4 HNRNPD RAMAC RPS26 ARFGEF2 LSM11 HSPB1 MRPS18C MARCKS ERCC1 LARP4B MRE11
MRPL11 PCMT1 NUAK1 PRPF3 LSM3 USP10 NPEPPS GSTP1 NOLC1 TPR GTPBP4 MPG LSM1 EIF3A PRRC2C GABARAPL2 ALYREF ASS1 EIF3L ACO1 YWHAG KRT10 MRPS28 JUP SRI
DDX39B RPS4Y2 SNU13 TRMT6 SOX15 DOK7 RPL19 COPA U2SURP KTN1 TJP2 TCP1 EWSR1 AKAP1 PRPF8 NELFE MARK3 EXOSC10 SMAD7 COPB2 RBM28 RPS19BP1 H1-5 RSL1D1 TJP1
PSMC4 SFPQ GRSF1 UBA1 ABCD3 FERMT3 SRP9 AQR SMARCC2 HSPD1 ATP5F1A PYGL ACACA VCP GNB1 YWHAZ UHRF1 FASN SNRPC AP2B1 SF3B1 KRT82 USP39 EFTUD2 PI4KA
PEG10 ACOT9 PSMD1 MTHFD1L MOV10 EIF2S3 SART1 MATR3 EXOSC5 POP1 PSMA2 GOT2 RPS6KA4 FHOD1 IQGAP1 TUBB1 AP2A1 DHRS2 MDH2 CHLSN SRM PABPC1 GTF2E1 TARDBP RBM39
H3-3A ACTR6 RPL6 UBA5 BUD31 HLA-B NONO C11orf68 RBM14 RAB5C CAMK1D SNRPD2 TGM3 MYH11 SEPTIN2 BIRC3 SGPL1 MAP3K5 YTHDF3 KRT80 AP2M1 NUP205 LSM10 TSLIG3B HDAC6
PDIA4 FLNB COL17A1 MUS81 IGF2BP2 GSK3A STBD1 DYNC1LI1 TOE1 PHF3 SRSF4 CALD1 FTSJ3 MSH6 MRPS35 PRDX6 PECR PYCR2 RPL8 YBEY HNRNPF FLNA RECQL MAP3K11 ENO2
XRCC1 GMPS IARS1 TAGLN2 HNRNPUL1 RBMX PTRH2 SRPK1 PFN1 EIF4E ILF2 SIK3 DHX9 TAF1 HEXIM2 PSMD3 PML AP2S1 YWHAB ERI1 CCAR1 COLGALT1 KHDRBS1 PSMC3 MARS1
CKAP4 APEX1 ARF3 GANAB DDX54 POLR1A MCM2 DDX47 UPF1 PES1 DHX37 PSMA5 RPL11 RASAL3 PBXIP1 RPL23 DDX50 RAP1B THOC6 PDIA3 MRPS14 RPS3 NSUN2 MYH9 PYCR3
UBA52 ZC3H15 NME4 CHCHD1 PSME3 DNAJA1 RPL30 CAMKK2 DDX24 ATP5F1B EIF3B EPRS1 DDX5 TMEM214 AHNAK PARP1 KIF2A CHTF18 PRKAB1 DSC1 SCAF11 STIP1 RPL4 PLOD1 GTF3C3
KRT76 DPF2 NAP1L4 LDHB ATP5PO RPL38 SEC24C TOP1 SF1 SUPV3L1 POLR2H RPL3 TYMS MSI2 SMC1A ARPC3 EGFR EIF6 TBC1D2B FBL IRGQ PNPLA6 AURKA MPP2 SUPT4H1
PHB2 KCNAB2 DARS1 SRSF9 RPL26 VCAM1 HSP90AA2P NCAPD3 EEF1A1 PRMT5 CCDC88C RBM42 ANP32A HS2ST1 SF3A3 SLC25A3 TNK2 SMARCA4 KPNA2 DDRGK1 MARCKSL1 KCTD12 TTBK2 CLTCL1 RPL31
XPO1 PGK1 HTATSF1 HYOU1 CHD4 NMT1 KRT78 PSMB1 LIN7A CELF2 PPP1CC SEPTIN11 ATP5PB NUCLEOLIN NFKB1 KRT9 IMP3 EXOSC7 CARM1 RANBP6 MAP4 MICU1 EIF4A1 LIN28B ZFYVE9
PPL HDLBP SMN2 UBC AFDN NME1 PKN2 EIF4B SPATS2L TSR2 MAP1B STAT5B NUFIP2 BMI1 PWP1 LRRC59 DYNC1I2 RTRAF HSD17B10 HNRNPH2 H2BC21 KRT8 RPS29 SUPT5H RPL18A
GSK3B TSN DDX18 PHB1 IFI16 PRKCI CALR FN1 PABPC4 SRPRA SLX4IP EEF1E1 PKN1 MRPS18B POLD3 PRMT1 DHX8 NEDD4 POLR1G RPP30 ZC3H11A GTF2E2 SNRNP27 RPL27A LSM2
RPL37A SDHA POLR2A FSCN1 NAA38 KRT19 SLC25A13 RPS23 ZRANB2 HARS1 EPS15 RPS20 RPL10L ALDOA KRT7 EIF5B GPKOW ALKBH5 UBR4 CTSA LARP4 NCBP1 ATIC C19orf53 RPS10
DAP3 MRM1 SPTAN1 WDR62 WDR5 A1CF EEF2 ACTBL2 EIF3G DHX16 ILF3 ACADM SMURF1 TLN1 EEF1B2 SCAF4 TRMT61A PPP3CB RPSA AGFG1 CALM1 NOM1 NELFB RPS13 TUBA4A
KYAT3 ZNF638 SMAD2 NOA1 SUMO4 SIK2 EME1 LGALS3BP CLTC PSMA4 GEMIN5 TMED10 RPS18 NOL12 SMARCB1 NOP9 POLR3A RBM17 CPSF3 DUT RALY NOP53 LSM6 HNRNPUL2 RPS27
RPS3A RPL14 TBKBP1 CCT7 HNRNPA2B1 ACAT1 PA2G4 RRBP1 ASF1A RPL23A ZCCHC8 RPLP0 BCAS2 H2BC13 PPIA SMAD3 PSMB5 FER ULK3 DECR1 POLD2 PCBP1 SEC23A PEBP1 LYZ
ATG3 SERBP1 TMED9 RBM22 GAK PDCD10 HSPE1 RPL12 MRPS16 SLIRP LDHA HACD3 RUVBL2 IMMT PRKCSH LONP1 MTPN KRT4 FAM120A WDR77 ASPH DARS2 RCBTB1 TNPO1 PSPC1
ATG4B CFAP410 NXF1 RBM34 CSNK2A1 NOTCH3 SDAD1 PGD HNRNPDL NARS2 PSMB4 PIM1 CTPS1 RPS15A TRA2A ECT2 CSDE1 PHGDH EPB41L5 SLC1A3 SUB1 CWF19L2 MTREX RPN2 VARS2
SNRPA1 U2AF2 FXR1 AAMP FAR1 GTF3C1 TRAP1 RPS6 G3BP2 ZFR MRPS9 PTBP3 HSPH1 TGFBR1 CSTA TDRD5 KRT17 RPS7 FARSB TBK1 BPIFC MTRES1 RPS12 CDSN PTP4A3
ARG1 CHERP PSMD6 PRDX2 COBLL1 DOK1 GSN SLC25A5 RTCA MAPK8 KCNAB1 AGO2 POLR2D AARS1 NME2 FUS TUBA1B FTO PPP2CA GOLGB1 LGALS1 ANP32B PRPH MTDH TNK1
PDCD6 RPL34 POLR2B PSMD13 H1-10 EXOSC9 DNAH1 DDX46 STRBP HSPA1B PPIB EIF2AK2 RPTN MELK NFATC2IP SUMO1 CWF19L1 DDX3Y LAMB2 HNRNPC MRPS34 RPL37 IGF2BP3 AZI2 PTCD3
TSLIG3A POLR3C RPLP1 TXN MIF NOC4L PCBP2 SERPINH1 KRT16 TMEM109 PTBP1 GTF2B HSDL2 TUT4 NEK9 CAPZA1 PLRG1 TRMT112 SMC4 PABPN1 SEC23B DDX23 ATP5F1D RPL10 LSM12
RFC3 H1-0 RBM12 PSMA6 DDX27 INTS3 PLK1 TRIM25 TRAPPC3 LARS1 DBR1 H1-3 PACS1 LUC7L2 QARS HMGB3 SRSF6 DDB1 FARP1 MSH2 MAP4K4 GUCY2F MCM6 HSD17B8 KRT5
THUMPD1 DTYMK RPL7A ESF1 RBBP7 TP53 SSBP1 LYPLA2 TAF15 PCBP3 DLST IPO7 LIG3 G3BP1 ARRB1 EXOSC6 DCD KARS1 RPL10A PDPK1 LSM14A CAPZA2 GEMIN6 CLPB SPR
XRN2 HSPA4L PAGR1 HNRNPA0 KRT14 BCLAF1 CHEK2 CPSF1 RCN2 TMPO AGO1 DDX3X DDB2 HPSE DDX55 CCT5 MAPK14 SRSF1 HSPA6 PRP4K GARS1 GM2A NUP88 BOLA2 BARD1
MYL12B ZC2HC1A PPIH NUP188 CCT3 DDX1 HSPA4 RPS27A EIF1B ATG7 KRT3 RPS28 POLDIP3 HSF1 FEN1 ITGA4 PUS1 RPA1 TNIK EPN1 RBM4 LSM14B QKI GFAP VDAC1
HNF4A H2BC11 PSMA7
